Organism: Homo sapiens
Source: miEAA, miRTarBase mature

microRNAs (16):
- hsa-miR-1306-5p
- hsa-miR-148a-3p
- hsa-miR-193b-3p
- hsa-miR-20a-3p
- hsa-miR-2355-5p
- hsa-miR-323b-3p
- hsa-miR-329-3p
- hsa-miR-362-3p
- hsa-miR-3675-3p
- hsa-miR-3679-3p
- hsa-miR-3941
- hsa-miR-4446-5p
- hsa-miR-603
- hsa-miR-6793-3p
- hsa-miR-8063
- hsa-miR-8485

microRNA set: WAPL
